Organism: Homo sapiens
Source: miEAA, NPInter mature

microRNAs (4):
- hsa-miR-339-5p
- hsa-miR-876-5p
- hsa-miR-542-3p
- hsa-miR-382-5p

microRNA set: RP11-429P3.5
